PMC6151027-12864 2018 5080 MOESM4 ESM.xlsx-THR-RXR Activation 16 AR-DEGs-Symbol AR
Homo sapiens, Enrichr library Rummagene transcription factors

Study: PMC6151027
Set type: gene sets mined from supplementary tables of open-access papers
Resource: https://rummagene.com/

Genes (16):
- PIK3CG (phosphatidylinositol-4,5-bisphosphate 3-kinase catalytic subunit gamma)
- KLF9 (KLF transcription factor 9)
- PTPN11 (protein tyrosine phosphatase non-receptor type 11)
- FGFR3 (fibroblast growth factor receptor 3)
- SREBF2 (sterol regulatory element binding transcription factor 2)
- KLB (klotho beta)
- ACACA (acetyl-CoA carboxylase alpha)
- CAMK4 (calcium/calmodulin dependent protein kinase IV)
- DIO3 (iodothyronine deiodinase 3)
- FGFR2 (fibroblast growth factor receptor 2)
- DIO2 (iodothyronine deiodinase 2)
- FASN (fatty acid synthase)
- ME1 (malic enzyme 1)
- PPARGC1A (PPARG coactivator 1 alpha)
- CYP7A1 (cytochrome P450 family 7 subfamily A member 1)
- SLC16A2 (solute carrier family 16 member 2)
